dendritic microtubule
Bos taurus, Gene Ontology annotations

Any microtubule in a dendrite, a neuron projection.

Identifier: GO:1901588
Synonyms: microtubule of dendrite; microtubulus of dendrite
Parent terms: is a microtubule; part of dendrite
Aspect: cellular component
Evidence codes: IEA electronic annotation

Genes annotated directly (1):
- MAP1A (microtubule associated protein 1A): located in, IEA
